Disease: xeroderma pigmentosum
Species: Saccharomyces cerevisiae S288C
Database: Alliance of Genome Resources disease annotations
Description: A syndrome that is characterized by a deficiency in the ability to repair ultraviolet damage that has material basis in autosomal recessive inheritance of DNA repair.
Identifier: DOID:0050427
Synonyms: Kaposi's disease; Kaposi disease
Parent terms: is a autosomal recessive disease; is a pre-malignant neoplasm; is a pigmentation disease; is a syndrome; is a photosensitivity disease; is a Skin Abnormalities; is a Genetic Skin Diseases; is a DNA Repair-Deficiency Disorders
Child terms with annotated genes: XFE progeroid syndrome (2); xeroderma pigmentosum group A (2); xeroderma pigmentosum group C (1); xeroderma pigmentosum group D (1); xeroderma pigmentosum variant type (1); xeroderma pigmentosum group F (1); xeroderma pigmentosum group G (1); xeroderma pigmentosum group B (1); De Sanctis-Cacchione syndrome (1)
Evidence codes: IEA electronic annotation; IMP mutant phenotype; ISS sequence or structural similarity

Associated genes (7):
- RAD3 (TFIIH/NER complex ATP-dependent 5'-3' DNA helicase subunit RAD3): implicated via orthology, IEA based on ERCC2 (Hsa), Xpd (Dme) | implicated, IMP PMID:25500814; ISS based on ERCC2 (Hsa) PMID:7629061; ISS based on ERCC2 (Hsa) PMID:8413672; 1 more
- RAD1 (ssDNA endodeoxyribonuclease RAD1): implicated via orthology, IEA based on ERCC4 (Hsa), xpf-1 (Cel)
- RAD2 (ssDNA endodeoxyribonuclease RAD2): implicated via orthology, IEA based on xpg-1 (Cel) | implicated, ISS based on ERCC5 (Hsa) PMID:24326185
- RAD14 (DNA repair protein RAD14): implicated via orthology, IEA based on XPA (Hsa), xpa-1 (Cel)
- RAD4 (Rad4p): implicated via orthology, IEA based on XPC (Hsa), xpc-1 (Cel) | implicated, ISS based on XPC (Hsa) PMID:1522891
- RAD30 (DNA-directed DNA polymerase eta): implicated, ISS based on POLH (Hsa) PMID:11743006 | implicated via orthology, IEA based on PolH (Dme)
- SSL2 (TFIIH/NER complex ATPase/helicase subunit SSL2): implicated via orthology, IEA based on ERCC3 (Hsa), hay (Dme) | implicated, IMP PMID:1333609; IMP PMID:8202161; ISS based on ERCC3 (Hsa) PMID:1333609; 1 more

Further genes annotated to more specific terms (2):
- RAD26 (DNA-dependent ATPase RAD26)
- RAD10 (DNA repair protein RAD10)
